stereocilium tip
Gallus gallus, Gene Ontology annotations

A distinct compartment at the tip of a stereocilium, distal to the site of attachment to the apical cell surface. It consists of a dense matrix bridging the barbed ends of the stereocilium actin filaments with the overlying plasma membrane, is dynamic compared to the shaft, and is required for stereocilium elongation.

Identifier: GO:0032426
Parent terms: is a cellular anatomical structure; part of stereocilium
Aspect: cellular component
Evidence codes: IBA biological aspect of ancestor; IEA electronic annotation

Genes annotated directly (2):
- MYO3B (myosin IIIB): is active in, IBA | located in, IEA
- WHRN (whirlin): is active in, IBA | located in, IEA

Genes annotated directly: is active in, IBA (4):
- ESPN (espin)
- MYO3A (myosin IIIA)
- PDZD7 (PDZ domain containing 7)
- USH1C (USH1 protein network component harmonin)

Genes annotated directly: located in, IEA (4):
HOMER2, EPS8L2, TMC1, SLC9A3R1
